Organism: Mus musculus
Source: Mouse Genome Informatics, Mammalian Phenotype annotations of single-gene genotypes

Genes whose perturbation gives this phenotype (15):
- Atp1a3 (ATPase, Na+/K+ transporting, alpha 3 polypeptide): Atp1a3<tm1.1Tmklh>/Atp1a3<+> PMID:27549929
- Camk2a (calcium/calmodulin-dependent protein kinase II alpha): Camk2a<tm1Sva>/Camk2a<+> PMID:18803808
- Cdk5r1 (cyclin dependent kinase 5, regulatory subunit 1): Cdk5r1<tm1Ohsh>/Cdk5r1<tm1Ohsh> PMID:15992381
- Hivep2 (human immunodeficiency virus type I enhancer binding protein 2): Hivep2<tm1Sis>/Hivep2<tm1Sis> PMID:29233179
- Mir124a-1 (microRNA 124a-1): A930011O12Rik/Mir124a-1<tm1Tfur>/A930011O12Rik/Mir124a-1<tm1Tfur> PMID:21857657
- Mir124a-1hg (Mir124-1 host gene (non-protein coding)): Mir124a-1hg<tm1Tfur>/Mir124a-1hg<tm1Tfur> PMID:21857657
- Nedd9 (neural precursor cell expressed, developmentally down-regulated gene 9): Nedd9<tm1.1Mcda>/Nedd9<tm1.1Mcda> PMID:26683084
- Neurod1 (neurogenic differentiation 1): Neurod1<tm1Mjts>/Neurod1<tm1Mjts> PMID:10639171
- Pten (phosphatase and tensin homolog): Pten<tm1Engc>/Pten<tm1Engc> PMID:24470394
- Rbfox3 (RNA binding protein, fox-1 homolog (C. elegans) 3): Rbfox3<tm1a(EUCOMM)Hmgu>/Rbfox3<tm1a(EUCOMM)Hmgu> PMID:26619789
- Rnf19a (ring finger protein 19A): Rnf19a<Gt(OST244733)Lex>/Rnf19a<Gt(OST244733)Lex> PMID:26553645
- Scn1a (sodium channel, voltage-gated, type I, alpha): Scn1a<tm1.1Swl>/Scn1a<+> PMID:25725421
- Tmem108 (transmembrane protein 108): Tmem108<tm1Lex>/Tmem108<tm1Lex> PMID:28096412
- Ywhaz (tyrosine 3-monooxygenase/tryptophan 5-monooxygenase activation protein, zeta polypeptide): Ywhaz<Gt(OST432062)Lex>/Ywhaz<Gt(OST432062)Lex> PMID:22124272
- Zfp521 (zinc finger protein 521): Zfp521<tm1Nohk>/Zfp521<tm1Nohk> PMID:24676388

Phenotype: abnormal hippocampus granule cell morphology
any structural anomaly of the small neurons of the hippocampal granule cell layer
Identifier: MP:0009938
Synonyms: abnormal hippocampal granule cell morphology; abnormal hippocampus granule neuron morphology
Parent terms: is a abnormal hippocampus granule cell layer; is a abnormal hippocampus neuron morphology
